Organism: Rattus norvegicus
Source: PathWhiz, Enrichment Map gene sets
Note: members projected from human orthologs

Genes (9):
Clic2, Sst, Sstr4, Atp4a, Cckbr, Ca1, Gast, Chrm3, Atp4b

Pathway: Rabeprazole Action Pathway
Identifier: PW000319
